Set: PTPRS
Species: Homo sapiens
Database: Harmonizome dataset Pathway Commons Protein-Protein Interactions
Description: protein tyrosine phosphatase, receptor type, S. The protein encoded by this gene is a member of the protein tyrosine phosphatase (PTP) family. PTPs are known to be signaling molecules that regulate a variety of cellular processes including cell growth, differentiation, mitotic cycle, and oncogenic transformation. This PTP contains an extracellular region, a single transmembrane segment and two tandem intracytoplasmic catalytic domains, and thus represents a receptor-type PTP. The extracellular region of this protein is composed of multiple Ig-like and fibronectin type III-like domains. Studies of the similar gene in mice suggested that this PTP may be involved in cell-cell interaction, primary axonogenesis, and axon guidance during embryogenesis. This PTP has been also implicated in the molecular control of adult nerve repair. Four alternatively spliced transcript variants, which encode distinct proteins, have been reported. [provided by RefSeq, Jul 2008] (NCBI Entrez Gene Database, 5802)
Link: http://www.ncbi.nlm.nih.gov/gene/5802
Set type: interacting protein
Association: protein-protein associations from low-throughput or high-throughput protein-protein interaction data
Measurement: association by data aggregation

Genes (29):
- EIF4A2 (eukaryotic translation initiation factor 4A2)
- UTP14A (UTP14A small subunit processome component)
- NRF1 (nuclear respiratory factor 1)
- RAB35 (RAB35, member RAS oncogene family)
- CHD3 (chromodomain helicase DNA binding protein 3)
- PPFIA3 (PPFI scaffold protein A3)
- UBC (ubiquitin C)
- PTPRN (protein tyrosine phosphatase receptor type N)
- SETDB1 (SET domain bifurcated histone lysine methyltransferase 1)
- PTPRE (protein tyrosine phosphatase receptor type E)
- UNC119 (unc-119 lipid binding chaperone)
- PPFIA2 (PPFI scaffold protein A2)
- PFN2 (profilin 2)
- TUBB2A (tubulin beta 2A class IIa)
- KAT5 (lysine acetyltransferase 5)
- PTN (pleiotrophin)
- RYK (receptor like tyrosine kinase)
- PTPRA (protein tyrosine phosphatase receptor type A)
- EEF1G (eukaryotic translation elongation factor 1 gamma)
- FEZ1 (fasciculation and elongation protein zeta 1)
- SUMO2 (small ubiquitin like modifier 2)
- FBXO6 (F-box protein 6)
- UBR1 (ubiquitin protein ligase E3 component n-recognin 1)
- MOB4 (MOB family member 4, phocein)
- PTPRM (protein tyrosine phosphatase receptor type M)
- PPFIA1 (PPFI scaffold protein A1)
- EGFR (epidermal growth factor receptor)
- PTPRD (protein tyrosine phosphatase receptor type D)
- CEP126 (centrosomal protein 126)
